# Nonsyndromic hereditary sensorineural hearing loss

Organism: Homo sapiens
Source: Enrichr library Rare Diseases GeneRIF Gene Lists
Set type: genes associated with a disease
Resource: https://www.ncbi.nlm.nih.gov/gene/about-generif

Genes (27):
- LRP5 (LDL receptor related protein 5)
- LRTOMT (leucine rich transmembrane and O-methyltransferase domain containing)
- HOMER2 (homer scaffold protein 2)
- OTOGL (otogelin like)
- POU4F3 (POU class 4 homeobox 3)
- MT-TS1 (mitochondrially encoded tRNA serine 1 (UCN))
- TMPRSS3 (transmembrane serine protease 3)
- CCDC50 (coiled-coil domain containing 50)
- TECTA (tectorin alpha)
- GJB2 (gap junction protein beta 2)
- GJB6 (gap junction protein beta 6)
- TJP2 (tight junction protein 2)
- POLG (DNA polymerase gamma, catalytic subunit)
- NR4A2 (nuclear receptor subfamily 4 group A member 2)
- WFS1 (wolframin ER transmembrane glycoprotein)
- TMC1 (transmembrane channel like 1)
- NOG (noggin)
- KCNJ10 (potassium inwardly rectifying channel subfamily J member 10)
- P2RX2 (purinergic receptor P2X 2)
- KCNQ4 (potassium voltage-gated channel subfamily Q member 4)
- GSDME (gasdermin E)
- COL4A6 (collagen type IV alpha 6 chain)
- SLC26A4 (solute carrier family 26 member 4)
- MYO7A (myosin VIIA)
- BDP1 (BDP1 general transcription factor IIIB subunit)
- ACTG1 (actin gamma 1)
- PNPT1 (polyribonucleotide nucleotidyltransferase 1)
